Organism: Schizosaccharomyces pombe
Source: PomBase single-locus phenotype annotations

Genes whose perturbation gives this phenotype (1):
- cdc10 (DNA-binding transcription factor, MBF transcription factor complex subunit Cdc10): cdc10-129 (amino_acid_mutation, Not assayed or wild type, Western blot assay) PMID:8521500

Phenotype: normal protein level during mitotic G1 phase
A cell phenotype observed in the vegetative growth phase of the life cycle in which the amount of protein measured in a cell during G1 phase of the mitotic cell cycle is normal (i.e. indistinguishable from wild type). Total protein or a specific protein may be affected.
Identifier: FYPO:0005926
Synonyms: normal protein level during mitotic G1 phase during vegetative growth
Parent terms: is a normal protein level during vegetative growth
